Disease: Vascular Neoplasms
Species: Homo sapiens
Database: Rat Genome Database disease ontology annotations
Description: Neoplasms located in the vasculature system, such as ARTERIES and VEINS. They are differentiated from neoplasms of vascular tissue (NEOPLASMS, VASCULAR TISSUE), such as ANGIOFIBROMA or HEMANGIOMA.
Identifier: DOID:9001919
Synonyms: Vascular Neoplasm
Parent terms: is a vascular disease; is a Soft Tissue Neoplasms
Evidence codes: ISO sequence orthology

Genes annotated directly (1):
- DLL4 (delta like canonical Notch ligand 4): ISO PMID:20147986
